Disease: schizophrenia
Species: Danio rerio
Database: Alliance of Genome Resources disease annotations
Description: A psychotic disorder that is characterized by a disintegration of thought processes and of emotional responsiveness.
Identifier: DOID:5419
Synonyms: dementia praecox; schizophrenia-1; schizophrenias; SCHIZOPHRENIA SUSCEPTIBILITY LOCUS, CHROMOSOME 1p-RELATED; schizophrenia with or without an affective disorder; schizophrenic disorder
Parent terms: is a psychotic disorder
Child terms with annotated genes: schizophrenia 4 (2); schizophrenia 6 (1); schizophrenia 9 (1); schizophrenia 15 (2); schizophrenia 18 (1); schizophrenia 19 (1); paranoid schizophrenia (7)
Evidence codes: IC inferred by curator; IEA electronic annotation; TAS traceable author statement

Associated genes (274):
- itga8: implicated via orthology, IEA based on ITGA8 (Hsa)
- gstm.1: implicated via orthology, IEA based on GSTM1 (Hsa)
- mthfr: implicated via orthology, IEA based on MTHFR (Hsa)
- ywhaz: implicated via orthology, IEA based on Ywhaz (Mmu)
- mbd2: implicated via orthology, IEA based on MBD2 (Hsa)
- chl1b (cell adhesion molecule L1 like b): implicated via orthology, IEA based on CHL1 (Hsa)
- fzd3a (frizzled class receptor 3a): implicated via orthology, IEA based on FZD3 (Hsa)
- znf521 (zinc finger protein 521): implicated via orthology, IEA based on Zfp521 (Mmu)
- csnk2a1: implicated via orthology, IEA based on CkIIα (Dme)
- slc6a1b: implicated via orthology, IEA based on Slc6a1 (Mmu)
- tbp: implicated via orthology, IEA based on TBP (Hsa)
- plcb1: implicated via orthology, IEA based on Plcb1 (Mmu)
- si:ch211-226m16.2: implicated via orthology, IEA based on CHI3L1 (Hsa)
- slc6a3: implicated via orthology, IEA based on Slc6a3 (Mmu)
- csnk2a2a: implicated via orthology, IEA based on CkIIα (Dme)
- drd4-rs: marker via orthology, IEA based on DRD4 (Hsa)
- dao.2: implicated via orthology, IEA based on DAO (Hsa)
- htr2cl1: implicated via orthology, IEA based on HTR2C (Hsa)
- ank3b: marker via orthology, IEA based on ANK3 (Hsa) | implicated via orthology, IEA based on ANK3 (Hsa)
- nlgn2a: implicated via orthology, IEA based on Nlgn2 (Mmu)
- rims1b: implicated via orthology, IEA based on Rim (Dme)
- dtnbp1a: implicated via orthology, IEA based on DTNBP1 (Hsa), Dtnbp1 (Mmu), Dysb (Dme)
- pak1: implicated via orthology, IEA based on PAK1 (Hsa)
- chrm2b: implicated via orthology, IEA based on CHRM2 (Hsa)
- cacna1ia: implicated via orthology, IEA based on CACNA1I (Hsa)
- pllp (plasmolipin): marker via orthology, IEA based on PLLP (Hsa)
- chst3b: implicated via orthology, IEA based on Chst3 (Mmu)
- caly: marker via orthology, IEA based on CALY (Hsa)
- cntnap2b: implicated via orthology, IEA based on CNTNAP2 (Hsa)
- elk1 (ETS transcription factor ELK1): marker via orthology, IEA based on ELK1 (Hsa)
- si:ch73-383l1.1: marker via orthology, IEA based on Erbb4 (Rno)
- shank3b: implicated via orthology, IEA based on Shank3 (Mmu)
- ndel1b: marker via orthology, IEA based on NDEL1 (Hsa)
- ppp1r9bb: marker via orthology, IEA based on PPP1R9B (Hsa)
- shank3a: implicated via orthology, IEA based on Shank3 (Mmu)
- chl1a: implicated via orthology, IEA based on CHL1 (Hsa)
- dnmt1: marker via orthology, IEA based on DNMT1 (Hsa)
- atf2: marker via orthology, IEA based on ATF2 (Hsa)
- ufd1l: implicated via orthology, IEA based on UFD1 (Hsa)
- ppp3r1b: implicated via orthology, IEA based on Ppp3r1 (Mmu)
- grin1a: implicated via orthology, IEA based on Grin1 (Mmu)
- lrrn3b: implicated, TAS (a294) PMID:30929901
- fzd3b (frizzled class receptor 3b): implicated via orthology, IEA based on FZD3 (Hsa)
- apold1b: implicated via orthology, IEA based on APOL2 (Hsa)
- hnmt: implicated via orthology, IEA based on HNMT (Hsa)
- mapk3: marker via orthology, IEA based on MAPK3 (Hsa)
- med15: implicated via orthology, IEA based on MED15 (Hsa)
- ctnnd2a: implicated via orthology, IEA based on CTNND2 (Hsa)
- dao.1: implicated via orthology, IEA based on DAO (Hsa)
- ptgs2b: marker via orthology, IEA based on Ptgs2 (Rno)
- lrrn3a: implicated, TAS (a295) PMID:30929901
- magi2a: implicated via orthology, IEA based on Magi2 (Mmu)
- brd1a: implicated via orthology, IEA based on BRD1 (Hsa)
- ctsc: implicated via orthology, IEA based on Ctsc (Mmu)
- elfn1a: implicated, TAS (a216) PMID:30929901
- pparaa: implicated via orthology, IEA based on Ppara (Mmu)
- creb1b: marker via orthology, IEA based on CREB1 (Hsa)
- s100b: implicated via orthology, IEA based on S100B (Hsa) | marker via orthology, IEA based on S100B (Hsa)
- sbno1: implicated, TAS (a214) PMID:30929901
- grin2ba: marker via orthology, IEA based on Grin2b (Rno) | implicated via orthology, IEA based on GRIN2B (Hsa)
- akt1: implicated via orthology, IEA based on AKT1 (Hsa), Akt1 (Mmu) | marker via orthology, IEA based on AKT1 (Hsa)
- setdb1b: marker via orthology, IEA based on SETDB1 (Hsa)
- ctnnd2b (catenin delta 2b): implicated via orthology, IEA based on CTNND2 (Hsa)
- bace1: implicated via orthology, IEA based on Bace1 (Mmu)
- kmo: implicated via orthology, IEA based on Kmo (Rno) | marker via orthology, IEA based on KMO (Hsa)
- tcf4: implicated via orthology, IEA based on Tcf4 (Mmu)
- hivep2b: implicated via orthology, IEA based on Hivep2 (Mmu)
- map2k7: implicated via orthology, IEA based on Map2k7 (Mmu)
- csmd1b: implicated via orthology, IEA based on Csmd1 (Mmu)
- nrg1: implicated via orthology, IEA based on NRG1 (Hsa), Nrg1 (Mmu)
- apoa4b.1: marker via orthology, IEA based on APOA4 (Hsa)
- gad2: implicated via orthology, IEA based on GAD2 (Hsa)
- oxt: implicated via orthology, IEA based on AVP (Hsa)
- ngfb: marker via orthology, IEA based on NGF (Hsa)
- grm8b: implicated via orthology, IEA based on GRM8 (Hsa)
- lrp8: implicated via orthology, IEA based on LRP8 (Hsa)
- ppp3r1a: implicated via orthology, IEA based on Ppp3r1 (Mmu)
- apoa4b.2: marker via orthology, IEA based on APOA4 (Hsa)
- snap25a: implicated via orthology, IEA based on Snap25 (Mmu)
- ppp3ca: marker via orthology, IEA based on PPP3CA (Hsa)
- slc6a1a: implicated via orthology, IEA based on Slc6a1 (Mmu)
- fez1: marker via orthology, IEA based on FEZ1 (Hsa)
- elfn1b: implicated, TAS (a217) PMID:30929901
- cyfip1: implicated via orthology, IEA based on CYFIP1 (Hsa)
- foxp1a (forkhead box P1a): implicated via orthology, IEA based on FOXP1 (Hsa)
- akt3b: implicated, TAS (a230) PMID:30929901
- mdkb: implicated via orthology, IEA based on Mdk (Mmu)
- fgf1b: implicated via orthology, IEA based on FGF1 (Hsa)
- tph1a: implicated via orthology, IEA based on TPH1 (Hsa)
- ywhabl: implicated via orthology, IEA based on Ywhaz (Mmu)
- drd2a: marker via orthology, IEA based on DRD2 (Hsa)
- grin2aa: implicated via orthology, IEA based on GRIN2A (Hsa)
- dnmt3bb.3: implicated via orthology, IEA based on DNMT3B (Hsa)
- egf: marker via orthology, IEA based on EGF (Hsa)
- srr: implicated via orthology, IEA based on Srr (Mmu)
- brd1b: implicated via orthology, IEA based on BRD1 (Hsa)
- ntrk2b: marker via orthology, IEA based on NTRK2 (Hsa)
- rims2a (regulating synaptic membrane exocytosis 2a): implicated via orthology, IEA based on Rim (Dme)
- disc1 (DISC1 scaffold protein): implicated via orthology, IEA based on DISC1 (Hsa), Disc1 (Mmu); IEA based on DISC1 (Hsa) | marker via orthology, IEA based on DISC1 (Hsa)
- ppp1r1b: implicated via orthology, IEA based on PPP1R1B (Hsa)
- cldn5b: implicated via orthology, IEA based on CLDN5 (Hsa)
- nrg3b: implicated via orthology, IEA based on Nrg3 (Mmu)
- kif5c: implicated via orthology, IEA based on KIF5C (Hsa)
- grm5a: marker via orthology, IEA based on GRM5 (Hsa) | implicated via orthology, IEA based on Grm5 (Mmu)
- grm2b: marker via orthology, IEA based on Grm2 (Rno)
- avpr1ab: implicated via orthology, IEA based on Avpr1a (Mmu)
- nrxn1a: implicated via orthology, IEA based on NRXN1 (Hsa), Nrxn1 (Mmu)
- ppp3ccb (protein phosphatase 3, catalytic subunit, gamma isozyme, b): implicated via orthology, IEA based on PPP3CC (Hsa)
- grik1a: implicated via orthology, IEA based on GRIK1 (Hsa)
- htr2ab: implicated via orthology, IEA based on HTR2A (Hsa) | marker via orthology, IEA based on Htr2a (Rno)
- setd1a: implicated via orthology, IEA based on Setd1a (Mmu)
- dnmt3bb.1: implicated via orthology, IEA based on DNMT3B (Hsa)
- hmox1a: implicated via orthology, IEA based on HMOX1 (Hsa)
- cabp1a: marker via orthology, IEA based on CABP1 (Hsa)
- ncdn: marker via orthology, IEA based on NCDN (Hsa)
- gnas: implicated via orthology, IEA based on Gnas (Mmu)
- hsp70.1 (heat shock cognate 70-kd protein, tandem duplicate 1): implicated via orthology, IEA based on HSPA1A (Hsa), HSPA1B (Hsa), HSPA1L (Hsa)
- gsk3bb: implicated via orthology, IEA based on GSK3B (Hsa)
- grin2bb (glutamate ionotropic receptor NMDA type subunit 2B b): implicated via orthology, IEA based on GRIN2B (Hsa) | marker via orthology, IEA based on Grin2b (Rno)
- csmd1a: implicated via orthology, IEA based on Csmd1 (Mmu)
- csmd3a: implicated, TAS (a254) PMID:30929901
- arpc1a: marker via orthology, IEA based on ARPC1A (Hsa)
- gad1b: marker via orthology, IEA based on GAD1 (Hsa) | implicated via orthology, IEA based on GAD1 (Hsa)
- pparab: implicated via orthology, IEA based on Ppara (Mmu)
- impa2: implicated via orthology, IEA based on IMPA2 (Hsa)
- arpc1b: marker via orthology, IEA based on ARPC1B (Hsa)
- ncstn: implicated via orthology, IEA based on NCSTN (Hsa), Ncstn (Mmu)
- mbpb: marker via orthology, IEA based on Mbp (Rno)
- chst3a: implicated via orthology, IEA based on Chst3 (Mmu)
- mbnl1 (muscleblind-like splicing regulator 1): marker via orthology, IEA based on MBNL1 (Hsa)
- gria4b: implicated via orthology, IEA based on GRIA4 (Hsa)
- tnfb: implicated via orthology, IEA based on TNF (Hsa)
- becn1: marker via orthology, IEA based on Becn1 (Rno)
- actr3: marker via orthology, IEA based on ACTR3 (Hsa), Actr3 (Rno)
- drd4b: marker via orthology, IEA based on DRD4 (Hsa)
- gigyf2 (GRB10 interacting GYF protein 2): implicated, TAS (a273) PMID:30929901
- gstm.2: implicated via orthology, IEA based on GSTM1 (Hsa)
- grin2da: marker via orthology, IEA based on GRIN2D (Hsa)
- zic2b (zic family member 2 (odd-paired homolog, Drosophila) b): implicated via orthology, IEA based on Zic2 (Mmu)
- reln: marker via orthology, IEA based on RELN (Hsa) | implicated via orthology, IEA based on Reln (Mmu)
- atn1: implicated via orthology, IEA based on ATN1 (Hsa)
- dtnbp1b: implicated via orthology, IEA based on DTNBP1 (Hsa), Dtnbp1 (Mmu), Dysb (Dme)
- cntnap2a: implicated via orthology, IEA based on CNTNAP2 (Hsa)
- hmox1b: implicated via orthology, IEA based on HMOX1 (Hsa)
- arhgap18: implicated via orthology, IEA based on ARHGAP18 (Hsa)
- taar1b: implicated via orthology, IEA based on Taar1 (Mmu)
- ngfa (nerve growth factor a (beta polypeptide)): marker via orthology, IEA based on NGF (Hsa)
- bloc1s1 (biogenesis of lysosomal organelles complex 1 subunit 1): implicated via orthology, IEA based on Blos1 (Dme)
- grin1b: implicated via orthology, IEA based on Grin1 (Mmu)
- astn1: implicated, TAS (a235) PMID:30929901
- kif3b: implicated via orthology, IEA based on Kif3b (Mmu)
- oprm1: implicated via orthology, IEA based on OPRM1 (Hsa)
- gria4a: implicated via orthology, IEA based on GRIA4 (Hsa)
- map6a: implicated via orthology, IEA based on Map6 (Mmu)
- cldn5a: implicated via orthology, IEA based on CLDN5 (Hsa)
- zic2a: implicated via orthology, IEA based on Zic2 (Mmu)
- setdb1a: marker via orthology, IEA based on SETDB1 (Hsa)
- grm5b: implicated via orthology, IEA based on Grm5 (Mmu) | marker via orthology, IEA based on GRM5 (Hsa)
- tap1 (transporter 1, ATP-binding cassette, sub-family B (MDR/TAP)): implicated via orthology, IEA based on TAP1 (Hsa)
- ntrk2a: marker via orthology, IEA based on NTRK2 (Hsa)
- l1cama (L1 cell adhesion molecule, paralog a): implicated via orthology, IEA based on L1CAM (Hsa)
- bcl11ab: implicated via orthology, IEA based on BCL11A (Hsa)
- htr2aa: implicated via orthology, IEA based on HTR2A (Hsa) | marker via orthology, IEA based on Htr2a (Rno)
- man2a2: implicated, TAS (a298) PMID:30929901
- drd2b: marker via orthology, IEA based on DRD2 (Hsa)
- prodha: implicated via orthology, IEA based on PRODH (Hsa)
- cnr1: implicated via orthology, IEA based on CNR1 (Hsa); IEA based on Cnr1 (Rno)
- map2: marker via orthology, IEA based on MAP2 (Hsa)
- nlgn2b (neuroligin 2b): implicated via orthology, IEA based on Nlgn2 (Mmu)
- ppp3cb: marker via orthology, IEA based on PPP3CA (Hsa)
- erbb4a: marker via orthology, IEA based on Erbb4 (Rno)
- ppm1g: implicated via orthology, IEA based on Ppm1g (Mmu)
- furina: implicated via orthology, IEA based on Fur1 (Dme)
- haao: marker via orthology, IEA based on HAAO (Hsa)
- fynb (FYN proto-oncogene, Src family tyrosine kinase b): implicated via orthology, IEA based on FYN (Hsa)
- pde4d: marker via orthology, IEA based on Pde4d (Rno)
- tamalin: marker via orthology, IEA based on TAMALIN (Hsa), Tamalin (Rno)
- erbb4b: marker via orthology, IEA based on Erbb4 (Rno)
- dnmt3ba: implicated via orthology, IEA based on DNMT3B (Hsa)
- b3gat2: implicated via orthology, IEA based on B3GAT2 (Hsa)
- cnp: implicated via orthology, IEA based on CNP (Hsa)
- chrm2a: implicated via orthology, IEA based on CHRM2 (Hsa)
- avp: implicated via orthology, IEA based on AVP (Hsa)
- gad1a: implicated via orthology, IEA based on GAD1 (Hsa) | marker via orthology, IEA based on GAD1 (Hsa)
- ntrk1: implicated via orthology, IEA based on NTRK1 (Hsa)
- got2a: marker via orthology, IEA based on Got2 (Rno)
- htr2cl2: implicated via orthology, IEA based on HTR2C (Hsa)
- nr4a2a: implicated via orthology, IEA based on Nr4a2 (Mmu)
- grm8a: implicated via orthology, IEA based on GRM8 (Hsa)
- hspa1b: implicated via orthology, IEA based on HSPA1A (Hsa), HSPA1B (Hsa), HSPA1L (Hsa)
- nr4a2b: implicated via orthology, IEA based on Nr4a2 (Mmu)
- shmt2: implicated, TAS (a329) PMID:30929901
- rims2b: implicated via orthology, IEA based on Rim (Dme)
- chrna7a: implicated via orthology, IEA based on CHRNA7 (Hsa), Chrna7 (Mmu), Chrna7 (Rno)
- zgc:86598 (zgc:86598): implicated via orthology, IEA based on CkIIα (Dme)
- prodhb: implicated via orthology, IEA based on PRODH (Hsa), slgA (Dme)
- cabp1b (calcium binding protein 1b): marker via orthology, IEA based on CABP1 (Hsa)
- atxn7: implicated, TAS (a236) PMID:30929901
- kcnn3: implicated via orthology, IEA based on KCNN3 (Hsa)
- frmpd4: marker via orthology, IEA based on Frmpd4 (Rno)
- magi2b: implicated via orthology, IEA based on Magi2 (Mmu)
- gsk3ba: implicated via orthology, IEA based on GSK3B (Hsa) | marker via orthology, IEA based on GSK3B (Hsa), Gsk3b (Rno)
- mdka (midkine a): implicated via orthology, IEA based on Mdk (Mmu)
- akt3a: implicated, TAS (a229) PMID:30929901
- avpr1aa: implicated via orthology, IEA based on Avpr1a (Mmu)
- egfrb: marker via orthology, IEA based on EGFR (Hsa)
- ace: marker via orthology, IEA based on ACE (Hsa)
- hsp70l: implicated via orthology, IEA based on HSPA1A (Hsa), HSPA1B (Hsa), HSPA1L (Hsa)
- cplx2b: implicated via orthology, IEA based on Cplx2 (Mmu)
- ntsr1: implicated via orthology, IEA based on NTSR1 (Hsa)
- ndel1a: marker via orthology, IEA based on NDEL1 (Hsa)
- bcl11aa: implicated via orthology, IEA based on BCL11A (Hsa)
- ncam1b: marker via orthology, IEA based on NCAM1 (Hsa)
- foxp1b: implicated via orthology, IEA based on FOXP1 (Hsa)
- plcb1l (phospholipase C beta 1-like): implicated via orthology, IEA based on Plcb1 (Mmu)
- rtn4r: implicated via orthology, IEA based on RTN4R (Hsa); IEA based on Rtn4r (Mmu)
- hps4: implicated via orthology, IEA based on HPS4 (Hsa)
- glulb: marker via orthology, IEA based on GLUL (Hsa)
- atp5f1c: marker via orthology, IEA based on Atp5f1c (Rno)
- apoa4a: marker via orthology, IEA based on APOA4 (Hsa)
- grm2a: marker via orthology, IEA based on Grm2 (Rno)
- syngap1a: implicated via orthology, IEA based on Syngap1 (Mmu)
- tph1b: implicated via orthology, IEA based on TPH1 (Hsa)
- glula: marker via orthology, IEA based on GLUL (Hsa)
- ppp1r9ba: marker via orthology, IEA based on PPP1R9B (Hsa)
- drd4a: marker via orthology, IEA based on DRD4 (Hsa)
- l1camb: implicated via orthology, IEA based on L1CAM (Hsa)
- ppp3cca: implicated via orthology, IEA based on PPP3CC (Hsa)
- dao.3 (D-amino acid oxidase, tandem duplicate 3): implicated via orthology, IEA based on DAO (Hsa)
- apoa4b.3: marker via orthology, IEA based on APOA4 (Hsa)
- comta: implicated via orthology, IEA based on COMT (Hsa)
- cnnm2b: implicated, TAS (a258) PMID:30929901
- fgf1a: implicated via orthology, IEA based on FGF1 (Hsa)
- apold1a: implicated via orthology, IEA based on APOL2 (Hsa)
- pdgfrb: implicated via orthology, IEA based on Pdgfrb (Mmu)
- foxp2: implicated via orthology, IEA based on FOXP2 (Hsa)
- egfra: marker via orthology, IEA based on EGFR (Hsa)
- syn2a: implicated via orthology, IEA based on SYN2 (Hsa)
- mt-atp6: implicated via orthology, IEA based on ATP6 (Sce)
- slc25a27: implicated via orthology, IEA based on SLC25A27 (Hsa)
- tnfa (tumor necrosis factor a (TNF superfamily, member 2)): implicated via orthology, IEA based on TNF (Hsa)
- hivep2a: implicated via orthology, IEA based on Hivep2 (Mmu)
- cnnm2a: implicated, TAS (a357) PMID:30929901
- opa1: marker via orthology, IEA based on OPA1 (Hsa)
- cacna1da: implicated, IC (sa17298) PMID:33057948
- vwf: marker via orthology, IEA based on VWF (Hsa)
- comtb: implicated via orthology, IEA based on COMT (Hsa)
- got2b: marker via orthology, IEA based on Got2 (Rno)
- dre-mir-137-1 (microRNA 137-1): implicated, TAS (a368) PMID:30929901
- paics: implicated via orthology, IEA based on PAICS (Hsa)
- rims3: implicated via orthology, IEA based on Rim (Dme)
- nrxn1b: implicated via orthology, IEA based on NRXN1 (Hsa), Nrxn1 (Mmu)
- mtor (mechanistic target of rapamycin kinase): implicated via orthology, IEA based on Mtor (Rno)
- grik1b: implicated via orthology, IEA based on GRIK1 (Hsa)
- hsp70.3: implicated via orthology, IEA based on HSPA1A (Hsa), HSPA1B (Hsa), HSPA1L (Hsa)
- map6b (microtubule-associated protein 6b): implicated via orthology, IEA based on Map6 (Mmu)
- syn2b: implicated via orthology, IEA based on SYN2 (Hsa)
- fyna: implicated via orthology, IEA based on FYN (Hsa)
- pik3cd: implicated via orthology, IEA based on Pik3cd (Rno); IEA based on PIK3CD (Hsa)
- dnmt3bb.2: implicated via orthology, IEA based on DNMT3B (Hsa)
- snap25b: implicated via orthology, IEA based on Snap25 (Mmu)
- nos1: implicated via orthology, IEA based on Nos1 (Rno)
- pafah1b1b (platelet-activating factor acetylhydrolase 1b, regulatory subunit 1b): marker via orthology, IEA based on PAFAH1B1 (Hsa)
- il10: implicated via orthology, IEA based on IL10 (Hsa)
- tnfrsf11b: marker via orthology, IEA based on TNFRSF11B (Hsa)
- creb1a: marker via orthology, IEA based on CREB1 (Hsa)
- ncam1a: marker via orthology, IEA based on NCAM1 (Hsa)
- mt-nd4: implicated via orthology, IEA based on MT-ND4 (Hsa)
- ptgs2a (prostaglandin-endoperoxide synthase 2a): marker via orthology, IEA based on Ptgs2 (Rno)
- grin2ab: implicated via orthology, IEA based on GRIN2A (Hsa)
- drd3: implicated via orthology, IEA based on DRD3 (Hsa)
- sp4 (sp4 transcription factor): implicated via orthology, IEA based on Sp4 (Mmu)
- ank3a: marker via orthology, IEA based on ANK3 (Hsa) | implicated via orthology, IEA based on ANK3 (Hsa)
- pafah1b1a: marker via orthology, IEA based on PAFAH1B1 (Hsa)

Further genes annotated to more specific terms (4):
pax6a, pax6b, rbm12, slc1a1
